Hodgkin's lymphoma
Drosophila melanogaster, Alliance of Genome Resources disease annotations

A lymphoma that is marked by the presence of a type of cell called the Reed-Sternberg cell.

Identifier: DOID:8567
Synonyms: CHL; HL; Hodgkin's disease; Hodgkin's sarcoma; Hodgkin disease; Hodgkin lymphoma
Parent terms: is a lymphoma
Evidence codes: IEA electronic annotation

Associated genes (7):
- cact (cactus): implicated via orthology, IEA based on NFKBIA (Hsa)
- GstT1 (Glutathione S transferase T1): implicated via orthology, IEA based on GSTT1 (Hsa)
- GstT2 (Glutathione S transferase T2): implicated via orthology, IEA based on GSTT1 (Hsa)
- GstT3 (Glutathione S transferase T3): implicated via orthology, IEA based on GSTT1 (Hsa)
- GstT4 (Glutathione S transferase T4): implicated via orthology, IEA based on GSTT1 (Hsa)
- Jra (Jun-related antigen): marker via orthology, IEA based on JUN (Hsa), JUNB (Hsa)
- Sdc (Syndecan): marker via orthology, IEA based on SDC1 (Hsa)
